# enterochelin esterase activity

Organism: Aspergillus nidulans FGSC A4
Source: Gene Ontology annotations
Aspect: molecular function
Evidence codes: EXP inferred from experiment

Catalysis of the reaction: enterobactin + 3 H2O = 3 N-23-dihydroxybenzoyl-L-serine + 3 H+.

Genes annotated directly (1):
- ANIA_07801 (alpha/beta hydrolase): enables, EXP PMID:30070018

Identifier: GO:0008849
Synonyms: enterobactin esterase activity
Parent terms: is a hydrolase activity, acting on ester bonds
